Organism: Arabidopsis thaliana
Source: Gene Ontology annotations
Aspect: cellular component
Evidence codes: IBA biological aspect of ancestor; IDA direct assay; ISS sequence or structural similarity

Genes annotated directly (2):
- CDKB1;2: part of, ISS PMID:11432958
- CDKB2;1: part of, IDA PMID:12857813

Genes annotated directly: part of, IBA (54):
AT1G03740, AT1G09600, AT1G20590, AT1G33770, AT1G53050, AT1G54610, AT1G57700, AT1G71530, AT1G74330, AT3G01085, AT3G05050, AT4G10010, AT4G22940, AT5G44290, cdc2cAt, CDKC2, CDKC;1, CDKE;1, CKS1, CKS2, CYC1BAT, CYC3B, CYCA1;1, CYCA1;2, CYCA2;1,
CYCA2;3, CYCA2;4, CYCA3;1, CYCA3;2, CYCA3;3, CYCA3;4, CYCB1;1, CYCB1;3, CYCB1;4, CYCB1;5, CYCB2;1, CYCB2;2, CYCB2;3, CYCB2;4, CYCB3;1, CYCD1;1, CYCD2;1, CYCD3;1, CYCD3;2, CYCD3;3, CYCD4;1, CYCD4;2, CYCD5;1, CYCD6;1, CYCD7;1,
CYCJ18, IBS1, ORG1, SDS

Further genes annotated to more specific terms (19):
GTF2H2, AT3G61420, CDKD1;1, AT1G62886, AT1G18340, XPB1, AT4G17020, AT4G30825, CDKD1;3, AT1G55750, CYCT1;2, AT1G12400, CYCT1;1, CYCT1;4, AT5G45190, XPB2, CYCT1;3, CAK4, CYCH;1

GO term: cyclin-dependent protein kinase holoenzyme complex
Cyclin-dependent protein kinases (CDKs) are enzyme complexes that contain a kinase catalytic subunit associated with a regulatory cyclin partner.
Identifier: GO:0000307
Synonyms: CDK holoenzyme
Parent terms: is a serine/threonine protein kinase complex
Child terms with annotated genes: nuclear cyclin-dependent protein kinase holoenzyme complex (19)
